Myozenins (MYOZ)
Homo sapiens, HGNC gene groups

References: PMID:19047374.

Identifier: HGNC group 1607

Members (3):
- MYOZ1 (myozenin 1)
- MYOZ2 (myozenin 2)
- MYOZ3 (myozenin 3)
